Organism: Homo sapiens
Source: MSigDB 2026.2.Hs, Human Phenotype Ontology

Members (28):
- ACTC1 (actin alpha cardiac muscle 1)
- ADAMTS19 (ADAM metallopeptidase with thrombospondin type 1 motif 19)
- ALG9 (ALG9 alpha-1,2-mannosyltransferase)
- BUB1 (BUB1 mitotic checkpoint serine/threonine kinase)
- BUB1B (BUB1 mitotic checkpoint serine/threonine kinase B)
- BUB3 (BUB3 mitotic checkpoint protein)
- CAV3 (caveolin 3)
- CEP57 (centrosomal protein 57)
- FGFR1 (fibroblast growth factor receptor 1)
- FOCAD (focadhesin)
- FXN (frataxin)
- GATA5 (GATA binding protein 5)
- GNB2 (G protein subunit beta 2)
- HDAC4 (histone deacetylase 4)
- IFIH1 (interferon induced with helicase C domain 1)
- MYH6 (myosin heavy chain 6)
- MYH7 (myosin heavy chain 7)
- NKX2-5 (NK2 homeobox 5)
- NOTCH1 (notch receptor 1)
- PIGL (phosphatidylinositol glycan anchor biosynthesis class L)
- PTPN11 (protein tyrosine phosphatase non-receptor type 11)
- ROBO4 (roundabout guidance receptor 4)
- SMAD6 (SMAD family member 6)
- SYT2 (synaptotagmin 2)
- TAB2 (TGF-beta activated kinase 1 (MAP3K7) binding protein 2)
- TRIP13 (thyroid hormone receptor interactor 13)
- WDPCP (WD repeat containing planar cell polarity effector)
- ZIC3 (Zic family zinc finger 3)

Gene list: HP_ABNORMAL_LEFT_VENTRICULAR_OUTFLOW_TRACT_MORPHOLOGY
Abnormal left ventricular outflow tract morphology. An abnormality of the outflow tract of the left ventricle. [https://orcid.org/0000-0002-0736-9199]
Exact source: HP:0011103
